Cell type: Perietal cell, Stomach, Gastric cancer
Species: Homo sapiens
Database: CellMarker 2.0
Papers: Nuclear MYH9-induced CTNNB1 transcription, targeted by staurosporin, promotes gastric cancer cell anoikis resistance and metastasis. Theranostics 2020 (PMID 32685004)
Tissue: Stomach
Condition: Gastric cancer

Marker genes (1):
- CBLIF (cobalamin binding intrinsic factor): reported as GIF; experiment (PMID 32685004)
